Organism: Bos taurus
Source: Gene Ontology annotations
Aspect: biological process
Evidence codes: IBA biological aspect of ancestor; IEA electronic annotation

Genes annotated directly (3):
- ZNRF3 (zinc and ring finger 3): involved in, IEA
- RNF215 (ring finger protein 215): involved in, IBA
- RNF43 (ring finger protein 43): involved in, IBA; IEA

GO term: Wnt receptor catabolic process
The chemical reactions and pathways resulting in the breakdown of a Wnt receptor. Internalized Wnt receptors can be recycled to the plasma membrane or sorted to lysosomes for protein degradation.
Identifier: GO:0038018
Synonyms: negative regulation of Wnt receptor signaling pathway by Wnt receptor degradation; Wnt receptor breakdown; Wnt receptor catabolism
Parent terms: is a receptor catabolic process; part of negative regulation of Wnt signaling pathway
